arsenite hypersensitive WBPhenotype:0002218
Caenorhabditis elegans, WormEnrichr library Phenotypes WormBase 2018

Set type: genes associated with a phenotype

Genes (11):
- aip-1 (AN1-type domain-containing protein)
- asna-1 (ATPase asna-1)
- atg-18 (Autophagy-related protein 18)
- bec-1 (Beclin homolog)
- isp-1 (Cytochrome b-c1 complex subunit Rieske, mitochondrial)
- ldh-1 (L-lactate dehydrogenase)
- mev-1 (Succinate dehydrogenase cytochrome b560 subunit, mitochondrial)
- mrp-1 (ABC-type glutathione-S-conjugate transporter)
- nuo-6 (NADH dehydrogenase)
- pyk-1 (Pyruvate kinase)
- T19E7.24 (ncRNA)
